GO term: 5'-3' RNA helicase activity
Species: Aspergillus nidulans FGSC A4
Database: Gene Ontology annotations
Description: Unwinding of an RNA helix in the 5' to 3' direction, driven by ATP hydrolysis.
Identifier: GO:0032574
Synonyms: 5' to 3' RNA helicase activity; ATP-dependent 5' to 3' RNA helicase activity; ATP-dependent 5'-3' RNA helicase activity
Parent terms: is a RNA helicase activity
Aspect: molecular function
Evidence codes: IEA electronic annotation

Genes annotated directly (2):
- ANIA_03223 (6-phosphofructo-1-kinase): enables, IEA
- ANIA_00646 (putative regulator of nonsense transcripts): enables, IEA
